chromosome
Drosophila melanogaster, Gene Ontology annotations

A structure composed of a very long molecule of DNA and associated proteins (e.g. histones) that carries hereditary information.

Identifier: GO:0005694
Parent terms: is a intracellular membraneless organelle
Child terms with annotated genes: nuclear chromosome (163); mitochondrial chromosome (2); chromatin (512); condensed chromosome (101); condensin complex (7); sex chromosome (9); origin recognition complex (6); replication fork (34); polytene chromosome (216); cohesin complex (8); autosome (2); Rad17 RFC-like complex (1); Ctf18 RFC-like complex (3); Elg1 RFC-like complex (5); RecQ family helicase-topoisomerase III complex (2); site of DNA damage (22); chromosomal region (214)
Aspect: cellular component
Further genes annotated only to more specific terms: 488
Evidence codes: EXP inferred from experiment; IBA biological aspect of ancestor; IDA direct assay; IEA electronic annotation; IMP mutant phenotype; ISS sequence or structural similarity; NAS non-traceable author statement

Genes annotated directly (180):
- His4:CG33905: located in, IDA PMID:8288132; IEA
- rhi: located in, EXP PMID:19732946; EXP PMID:24906153; EXP PMID:25613572; EXP PMID:36193674; 1 more
- nenya: located in, ISS PMID:30615609
- His1:CG31617 (histone H1): located in, EXP PMID:17827147; IEA
- His2A:CG33820: located in, IDA PMID:10801889; EXP PMID:17827147; IEA
- His4:CG33877: located in, IDA PMID:8288132; IEA
- Nelf-A (Negative elongation factor A): located in, EXP PMID:15741180; IEA
- 14-3-3epsilon: located in, IDA PMID:11682604
- His1:CG33810: located in, EXP PMID:17827147; IEA
- His1:CG33813: located in, EXP PMID:17827147; IEA
- His1:CG33828: located in, EXP PMID:17827147; IEA
- cav: located in, EXP PMID:11408576; EXP PMID:12510197; EXP PMID:12826664; EXP PMID:19181850; 6 more
- ash1: located in, EXP PMID:10454589; EXP PMID:8725238; IEA
- His1:CG33822: located in, EXP PMID:17827147; IEA
- Nup153: located in, EXP PMID:20174442; IEA
- His1:CG33843: located in, EXP PMID:17827147; IEA
- wda (will decrease acetylation): located in, EXP PMID:34807910; IEA
- CycG: located in, EXP PMID:18286205; EXP PMID:25995770; IEA
- ver: located in, EXP PMID:20679394; EXP PMID:26110638; EXP PMID:27835648; IEA
- HipHop: located in, EXP PMID:20057353; EXP PMID:27835648; IEA
- Trl: located in, EXP PMID:33720012; EXP PMID:8107823; IEA
- Tet: located in, EXP PMID:30078725; IEA
- stg (string): located in, IDA PMID:7510257
- rept: located in, EXP PMID:32432549; IEA
- Daxx: located in, EXP PMID:28320872; IEA
- Kat60: located in, IDA PMID:17452528
- ZIPIC: located in, EXP PMID:25342723; IEA
- His4:CG33895: located in, IDA PMID:8288132; IEA
- Ndf: located in, EXP PMID:23295261; EXP PMID:29759984; IEA
- Pof: located in, IDA PMID:19750210; IEA
- Nup154: located in, EXP PMID:22718353; EXP PMID:9732281; IEA
- narya: located in, IDA PMID:30615609; IEA
- asf1: located in, EXP PMID:11533245; EXP PMID:12381660; EXP PMID:16396992; IEA
- His2A:CG33823: located in, IDA PMID:10801889; EXP PMID:17827147; IEA
- His1:CG33804: located in, EXP PMID:17827147; IEA
- Chd3: located in, EXP PMID:18250149; IEA
- Gcna: located in, IDA PMID:31839537; IEA
- zld: located in, EXP PMID:16525017; EXP PMID:22028675; IEA
- Nup107: located in, EXP PMID:18562695; EXP PMID:31784359; IEA
- piwi: located in, EXP PMID:28472469; IEA
- His1:CG33846: located in, EXP PMID:17827147; IEA
- msl-3: located in, EXP PMID:16543150; EXP PMID:18510926; EXP PMID:19029895; EXP PMID:7768187; 1 more
- His1:CG33831: located in, EXP PMID:17827147; IEA
- Set2: located in, EXP PMID:17560546; IEA
- His1:CG33849: located in, EXP PMID:17827147; IEA
- vilya: located in, EXP PMID:26452093; IDA PMID:30615609; IEA
- moi: located in, EXP PMID:19181850; EXP PMID:19240120; EXP PMID:20679394; EXP PMID:26110638; 1 more
- MBD-R2: located in, EXP PMID:20620953; EXP PMID:20620954; IEA
- crm: located in, EXP PMID:21336627; IEA
- His2A:CG33841: located in, IDA PMID:10801889; EXP PMID:17827147; IEA
- Set1: located in, EXP PMID:21694722; EXP PMID:21875999; IEA
- Rae1: located in, EXP PMID:23788425; EXP PMID:28554770; IEA
- His4r: located in, IDA PMID:8288132; IEA
- Ada2a: located in, EXP PMID:12697829; IEA
- His2A:CG31618: located in, IDA PMID:10801889; EXP PMID:17827147; IEA
- wde: located in, IDA PMID:19750210
- His4:CG33907: located in, IDA PMID:8288132; IEA
- SuUR: located in, EXP PMID:30277458; IEA
- His2A:CG33826: located in, IDA PMID:10801889; EXP PMID:17827147; IEA
- Nup98-96: located in, EXP PMID:20144761; IEA
- tbrd-2: located in, IDA PMID:25251222
- cuff: located in, EXP PMID:24906153; EXP PMID:25085419; IEA
- His4:CG33909: located in, IDA PMID:8288132; IEA
- Lam: located in, EXP PMID:10077600; EXP PMID:1527167; IEA
- Clamp: located in, IDA PMID:23873939; EXP PMID:27414415; EXP PMID:27995349; EXP PMID:30718365; 3 more
- His4:CG33881: located in, IDA PMID:8288132; IEA
- mei-P22: located in, EXP PMID:12242237; IEA
- His4:CG33875: located in, IDA PMID:8288132; IEA
- His1:CG33816: located in, EXP PMID:17827147; IEA
- His1:CG33852: located in, EXP PMID:17827147; IEA
- Ssrp: located in, NAS PMID:10199952; EXP PMID:12934007; IEA
- Sirt6: located in, EXP PMID:35091469; IEA
- Elys: located in, EXP PMID:28366641; EXP PMID:31784359; IEA
- His4:CG33879: located in, IDA PMID:8288132; IEA
- pita: located in, EXP PMID:25342723; IEA
- Prtl99C: located in, EXP PMID:26673329; IEA
- PCNA2: located in, EXP PMID:17087725; IEA
- Haspin: located in, EXP PMID:32750047; IEA
- Nup62 (Nucleoporin 62kD): located in, EXP PMID:20144760; IEA
- peo: located in, EXP PMID:26110638; IEA
- tbrd-3: located in, IDA PMID:25251222
- Chd1: located in, EXP PMID:10199952; EXP PMID:18202396; EXP PMID:8692958; IEA
- His2A:CG33808: located in, IDA PMID:10801889; EXP PMID:17827147; IEA
- Jarid2: located in, EXP PMID:17970746; EXP PMID:22354997; EXP PMID:25620564; IEA
- mof (males absent on the first): located in, EXP PMID:11014199; EXP PMID:18510926; EXP PMID:20620954; EXP PMID:22421046; 2 more
- Hpf1: located in, EXP PMID:37268618; IEA
- sktl: located in, EXP PMID:15280236; IEA
- Incenp: located in, IDA PMID:16824953
- Rif1: located in, EXP PMID:22712556; EXP PMID:26022086; EXP PMID:29746464; EXP PMID:30277458; 1 more
- Mi-2: located in, EXP PMID:18250149; IEA
- su(sable): located in, EXP PMID:15082769; EXP PMID:19687295; IEA
- REPTOR: located in, EXP PMID:25920570; IEA
- corto: located in, EXP PMID:12771214; EXP PMID:18286205; IEA
- Saf6: located in, EXP PMID:34807910; IEA
- His1:CG33825: located in, EXP PMID:17827147; IEA
- His4:CG33885: located in, IDA PMID:8288132; IEA
- msl-1: located in, EXP PMID:11014199; EXP PMID:16543150; EXP PMID:18510926; IMP PMID:31320325; 2 more
- spas: located in, IDA PMID:17452528; IEA
- msl-2 (male-specific lethal 2): located in, EXP PMID:23084834; EXP PMID:27580037; IMP PMID:31320325; EXP PMID:7781064; 1 more
- His2A:CG33862: located in, IDA PMID:10801889; EXP PMID:17827147; IEA
- Nup50: located in, EXP PMID:20144760; IEA
- Tip60: located in, EXP PMID:32432549; IEA
- His4:CG33901 (histone H4): located in, IDA PMID:8288132; IEA
- Asx: located in, EXP PMID:9477319; IEA
- pip (pipe): located in, IDA PMID:11076773
- His2A:CG33829: located in, IDA PMID:10801889; EXP PMID:17827147; IEA
- E(z): located in, EXP PMID:22354997; IEA
- XNP (XNP): located in, EXP PMID:28320872; IEA
- Cp190: located in, EXP PMID:25342723; EXP PMID:26649574; EXP PMID:38769058; IEA
- ball: located in, EXP PMID:15078818; IEA
- ash2: located in, EXP PMID:17466076; EXP PMID:21694722; EXP PMID:23197473; EXP PMID:8889525; 1 more
- His4:CG33873: located in, IDA PMID:8288132; IEA
- His2A:CG33835: located in, IDA PMID:10801889; EXP PMID:17827147; IEA
- IntS8: located in, EXP PMID:32966759; IEA
- Rtel1: located in, EXP PMID:34644293; IEA
- Su(z)12: located in, EXP PMID:22354997; IEA
- His1:CG33819 (histone H1): located in, EXP PMID:17827147; IEA
- His4:CG33893: located in, IDA PMID:8288132; IEA
- SMC1: colocalizes with, IDA PMID:16207752 | located in, IEA
- mbo: located in, EXP PMID:20144761; IEA
- tbrd-1: located in, IDA PMID:25251222
- REPTOR-BP: located in, EXP PMID:25920570; IEA
- Fign: located in, IDA PMID:17452528; IEA
- His1:CG33837: located in, EXP PMID:17827147; IEA
- del: located in, EXP PMID:24906153; IEA
- Atxn7: located in, EXP PMID:24493646; IEA
- Parg: located in, EXP PMID:19229318; EXP PMID:37268618; IEA
- dom: located in, EXP PMID:32432549; IEA
- Ote: located in, EXP PMID:22751930; EXP PMID:2517292; IEA
- His4:CG33883: located in, IDA PMID:8288132; IEA
- CG1603: located in, EXP PMID:38769058; IEA
- uri: located in, EXP PMID:18412953; IEA
- mei-S332: located in, IDA PMID:11483958
- NELF-B: located in, EXP PMID:15741180; IEA
- His4:CG33889: located in, IDA PMID:8288132; IEA
- CG14618: located in, EXP PMID:38155219; IEA
- His4:CG33903: located in, IDA PMID:8288132; IEA
- His4:CG33869: located in, IDA PMID:8288132; IEA
- Nipped-A (Nipped-A): located in, EXP PMID:16508010; IEA
- PCNA: located in, EXP PMID:17087725; IEA
- Su(var)205: located in, EXP PMID:12826664; EXP PMID:17875665; EXP PMID:19181850; IDA PMID:19750210; 5 more
- Sirt1: located in, EXP PMID:12086602; IEA
- sls: located in, EXP PMID:9548712; IEA
- His2A:CG33850: located in, IDA PMID:10801889; EXP PMID:17827147; IEA
- pont (pontin): located in, EXP PMID:32432549; IEA
- His4:CG33887: located in, IDA PMID:8288132; IEA
- Top2 (Topoisomerase 2): is active in, IBA | located in, IDA PMID:10885744; EXP PMID:14600258; EXP PMID:18752348; EXP PMID:21304601; 2 more
- nclb: located in, EXP PMID:21752937; IEA
- His2A:CG33844: located in, IDA PMID:10801889; EXP PMID:17827147; IEA
- Pc: located in, EXP PMID:22354997; IEA
- His2Av: located in, IDA PMID:10801889; EXP PMID:21444826; EXP PMID:24508391; IEA
- His4:CG33899: located in, IDA PMID:8288132; IEA
- mam: located in, EXP PMID:16508010; IEA
- His4:CG33897: located in, IDA PMID:8288132; IEA
- His1:CG33864: located in, EXP PMID:17827147; IEA
- Moe: located in, EXP PMID:28554770; IEA
- Ing3: located in, EXP PMID:32432549; IEA
- His1:CG33840: located in, EXP PMID:17827147; IEA
- Su(Tpl): located in, EXP PMID:11689450; EXP PMID:23932780; IEA
- Spt3: located in, EXP PMID:34807910; IEA
- mod(mdg4) (modifier of mdg4): located in, EXP PMID:10790390; EXP PMID:11106742; EXP PMID:11350941; EXP PMID:15574329; 6 more
- kipf: located in, EXP PMID:36193674; IEA
- His2A:CG33817: located in, IDA PMID:10801889; EXP PMID:17827147; IEA
- DMAP1: located in, EXP PMID:32432549; IEA
- His2A:CG33865: located in, IDA PMID:10801889; EXP PMID:17827147; IEA
- His4:CG33871: located in, IDA PMID:8288132; IEA
- His2A:CG33814: located in, IDA PMID:10801889; EXP PMID:17827147; IEA
- His4:CG31611: located in, IDA PMID:8288132; IEA
- Orc2: located in, EXP PMID:11137005; EXP PMID:11408576; IEA
- Polr2D: located in, EXP PMID:19921261; IEA
- His4:CG33891: located in, IDA PMID:8288132; IEA
- His2A:CG33847 (histone H2A): located in, IDA PMID:10801889; EXP PMID:17827147; IEA
- His2A:CG33838: located in, IDA PMID:10801889; EXP PMID:17827147; IEA
- RecQ5: is active in, IBA | located in, IEA
- tea: located in, EXP PMID:27835648; IEA
- His2A:CG33832: located in, IDA PMID:10801889; EXP PMID:17827147; IEA
- glu: located in, IDA PMID:11267866; IEA
- rad50: located in, EXP PMID:15296753; IEA
- Parp1: located in, EXP PMID:12183365; EXP PMID:12543974; IDA PMID:16219773; EXP PMID:17827147; 8 more
- mle (maleless): located in, EXP PMID:1653648; EXP PMID:30649456; EXP PMID:30805612; IDA PMID:8288132; 1 more

Genes annotated directly: located in, IEA (162):
His3:CG33860 Cap-G Rtf1 His2A:CG33856 Dna2 aurB tant HP1b His2B:CG33878 trr Su(var)3-9 CG8289 dmt His2B:CG33880 Sld5 scrt Pep His2B:CG33890 His3:CG33824 FBXO11 Cap-D2 His3:CG33866 su(Hw) Mcm6 His3:CG33836
Chi TH1 mus101 His3.3A CG1602 Skel trx Pcl Myb His2B:CG33876 His2B:CG33892 His3:CG33830 Rrp6 His2B:CG33906 His3:CG33818 Topors Top3alpha Arp6 barc Targ3 JIL-1 His3:CG33815 His2A:CG33853 His3:CG31613 SMC2
His3:CG33821 CG5181 Set8 barr His2B:CG33888 His3:CG33845 TrxT His2B:CG33896 His2B:CG33886 Nse4 His2B:CG33884 CG14210 Targ1 His3:CG33833 MrgBP Hcf Phs HP1c His3.3B His3:CG33854 polybromo HmgD His3:CG33842 His1:CG33801 vtd
His2B:CG33898 HP6 mh YL-1 HP1e NSD His1:CG33855 His2B:CG33904 Dsp1 CG3407 SMC5 His3:CG33812 His2B:CG33902 MED17 His2B:CG33894 CG11839 His3:CG33863 Top1 BigH1 ord His2B:CG33874 Sce SMC3 egg mei-W68
Pph13 His2B:CG33872 His3:CG33806 MRG15 His3:CG33809 cid kis Opbp Oxp Brd8 mtrm His2B:CG33882 His1:CG33861 His1:CG33807 baf Tcs5 His2B:CG33900 His3:CG33851 Cdk12 G9a NFAT His2A:CG33859 mre11 His3:CG33857 Sin3A
SMC6 Nelf-E e(y)3 His2B:CG33908 Su(var)3-3 CG4565 His2B:CG33868 RfC38 His1:CG33858 HmgZ His3:CG33827 CG17359 CG11247 His3:CG33848 Hmt4-20 hbn Su(var)2-10 Irbp Spt5 His2B:CG17949 yem dre4 His2B:CG33910 tef Chro
His2B:CG33870 Prp4k SA2 SA1 His1:CG33834 enok His3:CG33839 His3:CG33803 upSET CG4496 wge D1

Genes annotated directly: located in, ISS; IEA (9):
CG14803, CG7457, Etl1, Ing5, Mat89Ba, Mcm2, Mcm3, mus301, Zmynd8

Genes annotated directly: is active in, IBA (6):
Blm mei-41 RecQ4 tefu Nnp-1 pch2
